# L-serine-phosphatidylethanolamine phosphatidyltransferase activity

Organism: Danio rerio
Source: Gene Ontology annotations
Aspect: molecular function
Evidence codes: IEA electronic annotation; ISS sequence or structural similarity

Catalysis of the reaction: L-1-phosphatidylethanolamine + L-serine = L-1-phosphatidylserine + ethanolamine.

Genes annotated directly (3):
- ptdss1a (phosphatidylserine synthase 1a): enables, IEA; ISS
- ptdss1b (phosphatidylserine synthase 1b): enables, IEA
- ptdss2 (phosphatidylserine synthase 2): enables, IEA; ISS

Identifier: GO:0106245
Parent terms: is a phosphotransferase activity, for other substituted phosphate groups
